phytyl-P kinase activity
Arabidopsis thaliana, Gene Ontology annotations

Catalysis of the reaction: a ribonucleoside 5'-triphosphate + phytyl phosphate = a ribonucleoside 5'-diphosphate + phytyl diphosphate.

Identifier: GO:0102763
Parent terms: is a phosphotransferase activity, phosphate group as acceptor
Aspect: molecular function
Evidence codes: EXP inferred from experiment; IEA electronic annotation

Genes annotated directly (1):
- AT1G78620 (integral membrane protein (Protein of unknown function DUF92, transmembrane)): enables, EXP PMID:26452599; IEA
